Gene list: border
Species: Homo sapiens
Database: Harmonizome dataset GeneRIF Biological Term Annotations
Set type: biological term
Association: gene-biological term associations from literature-supported statements describing functions of genes
Measurement: association by literature curation

Genes (44):
- ABCG2 (ATP binding cassette subfamily G member 2 (JR blood group))
- ADA (adenosine deaminase)
- AMY2A (amylase alpha 2A)
- ANXA2 (annexin A2)
- CAB39 (calcium binding protein 39)
- CALB1 (calbindin 1)
- CAMK2G (calcium/calmodulin dependent protein kinase II gamma)
- CD99 (CD99 molecule (Xg blood group))
- CDH1 (cadherin 1)
- CDHR2 (cadherin related family member 2)
- CDHR5 (cadherin related family member 5)
- CDKN2A (cyclin dependent kinase inhibitor 2A)
- CFTR (CF transmembrane conductance regulator)
- DNAAF1 (dynein axonemal assembly factor 1)
- DSP (desmoplakin)
- EZR (ezrin)
- FOXE1 (forkhead box E1)
- HBB (hemoglobin subunit beta)
- HSPB1 (heat shock protein family B (small) member 1)
- IFNG (interferon gamma)
- JUP (junction plakoglobin)
- KIT (KIT proto-oncogene, receptor tyrosine kinase)
- KRT19 (keratin 19)
- KRT5 (keratin 5)
- MYLK (myosin light chain kinase)
- MYO1A (myosin IA)
- NPC1L1 (NPC1 like intracellular cholesterol transporter 1)
- PATJ (PATJ crumbs cell polarity complex component)
- PECAM1 (platelet and endothelial cell adhesion molecule 1)
- PKP3 (plakophilin 3)
- POSTN (periostin)
- PVR (PVR cell adhesion molecule)
- RAP2A (RAP2A, member of RAS oncogene family)
- RAPGEF3 (Rap guanine nucleotide exchange factor 3)
- RAPGEF4 (Rap guanine nucleotide exchange factor 4)
- SCG2 (secretogranin II)
- SFRP4 (secreted frizzled related protein 4)
- SLC22A5 (solute carrier family 22 member 5)
- SLC3A1 (solute carrier family 3 member 1)
- STK11 (serine/threonine kinase 11)
- STK26 (serine/threonine kinase 26)
- STRADA (STE20 related adaptor alpha)
- THBS1 (thrombospondin 1)
- TMPRSS15 (transmembrane serine protease 15)
